# resistance to chemicals: decreased (5-fluorouracil)

Organism: Candida albicans SC5314
Source: Candida Genome Database phenotype annotations

Genes whose perturbation gives this phenotype (26):
- RPF2 (rRNA-binding ribosome biosynthesis protein): null, heterozygous diploid, competitive growth PMID:17604452
- IPI3: null, heterozygous diploid, competitive growth PMID:17604452
- PES1 (mRNA-binding ribosome synthesis protein): null, heterozygous diploid, competitive growth PMID:17604452
- RIX1: null, heterozygous diploid, competitive growth PMID:17604452
- RRP6 (exosome nuclease subunit): null, heterozygous diploid, competitive growth PMID:17604452
- CAALFM_CR09190CA (uncharacterized protein): null, heterozygous diploid, competitive growth PMID:17604452
- RRS1 (Rrs1p): null, heterozygous diploid, competitive growth PMID:17604452
- YUH2 (Yuh2p): null, heterozygous diploid, competitive growth PMID:17604452
- TPO3 (spermine transporter): null, heterozygous diploid, competitive growth PMID:17604452
- DRS1 (putative ATP-dependent RNA helicase): null, heterozygous diploid, competitive growth PMID:17604452
- CAALFM_C701430CA (uncharacterized protein): null, heterozygous diploid, competitive growth PMID:17604452
- ERB1 (Erb1p): null, heterozygous diploid, competitive growth PMID:17604452
- CAALFM_C207280WA (uncharacterized protein): null, heterozygous diploid, competitive growth PMID:17604452
- LAS1 (rRNA-processing protein): null, heterozygous diploid, competitive growth PMID:17604452
- NOG1 (putative GTPase): null, heterozygous diploid, competitive growth PMID:17604452
- CAALFM_C110820CA (aspartyl aminopeptidase): null, heterozygous diploid, competitive growth PMID:17604452
- CAALFM_C504530WA (mitochondrial 37S ribosomal protein mS42): null, heterozygous diploid, competitive growth PMID:17604452
- RLP24 (ATPase-activating ribosome biosynthesis protein): null, heterozygous diploid, competitive growth PMID:17604452
- CAALFM_C111000CA (uncharacterized protein): null, heterozygous diploid, competitive growth PMID:17604452
- GDE1 (glycerophosphocholine phosphodiesterase): null, heterozygous diploid, competitive growth PMID:17604452
- CAALFM_C104120CA (U2 snRNP complex subunit): null, heterozygous diploid, competitive growth PMID:17604452
- NOC2 (mRNA-binding ribosome synthesis protein): null, heterozygous diploid, competitive growth PMID:17604452
- GCN5 (histone acetyltransferase): null, heterozygous diploid, competitive growth PMID:17604452
- RPL17B (60S ribosomal protein uL22): null, heterozygous diploid, competitive growth PMID:17604452
- CAALFM_C405010WA (uncharacterized protein): null, heterozygous diploid, competitive growth PMID:17604452
- NOP4 (mRNA-binding ribosome biosynthesis protein): null, heterozygous diploid, competitive growth PMID:17604452

Parent terms: is a resistance to chemicals: decreased
